Organism: Homo sapiens
Source: Enrichr library Rummagene signatures
Set type: gene sets mined from supplementary tables of open-access papers
Resource: https://rummagene.com/

Labelled up (236):
A1CF, ACADL, ACE2, ACMSD, AFM, AGMAT, AGT, AGXT2, AK4, AK4P3, AKR1B10, AKR1B15, AKR1C1, AKR1C2, AKR1C3, AKR1C4, ALB, ALDH6A1, ALDH8A1, ALDOB, ALKAL2, ANK2, ANKRD33B, ANKS1B, AOC1,
APOD, APOH, APOLD1, APOM, ARC, AREG, ARG1, ARG2, ARRDC2, ASS1, ATF3, ATOH8, AZGP1, BAG3, BBOX1, BHLHE40, BHMT2, BNC1, BTG2, C2CD4A, CALB1, CAVIN2, CCN1, CD69, CDKN1A,
CEBPB, CEBPD, CLDN2, CLDN8, CLRN3, CLTRN, CMBL, CPNE4, CRISPLD2, CRYM, CSRNP1, CTH, CTXN3, CUBN, CXCL1, CXCL2, CXCL3, CXCR2, CYP27B1, CYP3A43, CYP3A5, CYP4F3, CYP8B1, DAO, DDC,
DDIT4, DEPDC7, DEPP1, DIO1, DMGDH, DNAJB1, DPEP1, DPYS, DUSP1, DUSP2, DUSP6, EGR1, EGR3, ENPP6, ERP27, ERRFI1, ESM1, ESRRG, ETNK2, FABP1, FAM151A, FBP1, FCAMR, FCGR3A, FCGR3B,
FGB, FMO1, FOS, FOSB, FOSL1, FOSL2, FOXQ1, FREM2, G6PC1, GADD45B, GADD45G, GATM, GDF15, GIPC2, GLYAT, GPAT3, GSTA1, GSTA2, GSTA3, GSTA5, HAO2, HBEGF, HGD, HPD, HRG,
HSPA1B, ID4, IGFBP1, IMPA2, IP6K3, ITPRIP, IYD, JUN, JUNB, KCNJ15, KCNK5, KHK, KLF4, KLF6, KLF9, LRP2, LRRC19, MAFF, MGAM, MGST1, MIOX, MRLN, MRO, MT1X, MT2A,
MYRIP, NAPSA, NAT8, NAT8B, NFIL3, NFKBIZ, NR1H4, NR4A1, NR4A2, NR4A3, NUP58, PAH, PBLD, PCK1, PDE4B, PDK4, PER1, PHACTR3, PHLDA1, PIPOX, PLD6, PLG, PMAIP1, PPARGC1A, PPP1R10,
PPP1R15A, PSAT1, RASD1, RASL11B, RBP4, RDH10, RGS1, RNF186, RNF212B, RUNDC3B, S100A2, S100A8, SDC1, SERPINA1, SERPINE1, SH3GL2, SHMT1, SLC10A2, SLC13A1, SLC13A3, SLC16A9, SLC17A1, SLC17A3, SLC19A2, SLC22A6,
SLC22A8, SLC23A1, SLC23A3, SLC25A18, SLC27A2, SLC2A2, SLC3A1, SLC47A1, SLC47A2, SLC4A4, SLC5A12, SLC7A9, SLCO4C1, SMIM24, SMIM3, SOCS3, SOWAHC, SOX9, SPRY2, SUGCT, SULT1C2, TINAG, TIPARP, TMED6, TMEM213,
TMEM252, TNFAIP3, TOX3, TSC22D3, UGT2A3, USH1C, VNN1, WDR72, XPNPEP2, ZFP36, ZNF189

Gene set: PMC10248024-Table2.XLS-IgAN Up-Regulated-Gene
Study: PMC10248024
